HGH1 (Homo sapiens): relations recorded in curated interaction databases

HGH1 interacts with APOM (IntAct/BioGRID/HPRD) [PMID 16169070]; ASXL2 (BioGRID) [PMID 33995658]; ATG2A (BioGRID) [PMID 20562859]; CCNF (BioGRID) [PMID 36114006]; EGLN3 (BioGRID) [PMID 26972000]; EP300 (BioGRID) [PMID 33742100]; ESR2 (IntAct) [PMID 25604459]; FARP1 (HPRD) [PMID 16169070]; FBXL12 (BioGRID) [PMID 26124079]; FKBP5 (IntAct/BioGRID) [PMID 25036637]; GPRASP1 (BioGRID/HPRD) [PMID 16169070]; GTF3C1 (IntAct/BioGRID/HPRD) [PMID 16169070]; HGS (BioGRID) [PMID 22863883]; HSP90AB1 (IntAct/BioGRID) [PMID 25036637]; IMMP1L (IntAct/BioGRID) [PMID 31617661]; IMMP2L (IntAct/BioGRID) [PMID 31617661]; KAT6A (BioGRID) [PMID 33995658]; LMBR1L (BioGRID) [PMID 31073040]; MAP1B (BioGRID) [PMID 35777956]; MAP4K1 (BioGRID) [PMID 32640226]; MED31 (IntAct/BioGRID/HPRD) [PMID 16169070]; NBR1 (BioGRID) [PMID 33545068]; OGT (BioGRID) [PMID 32994395]; POLA2 (IntAct/BioGRID) [PMID 16169070]; PRKN (BioGRID) [PMID 35256949].
HGH1 interacts with PTN (IntAct/BioGRID/HPRD) [PMID 16169070]; RPA1 (IntAct/BioGRID/HPRD) [PMID 16169070]; SLK (BioGRID) [PMID 22863883]; TES (BioGRID) [PMID 28378594]; TLE5 (BioGRID) [PMID 22863883]; TMEM256 (IntAct/BioGRID/HPRD) [PMID 16169070]; TRIM14 (BioGRID) [PMID 29053956]; TRIM67 (BioGRID) [PMID 36215168]; TRIT1 (IntAct/BioGRID/HPRD) [PMID 16169070]; TTC4 (IntAct/BioGRID) [PMID 22863883, 25036637, 26186194, 28514442]; VOPP1 (IntAct) [PMID 16169070]; WIPI1 (BioGRID) [PMID 33499712].